diabetes mellitus
Homo sapiens, Harmonizome dataset GAD Gene-Disease Associations

Set type: disease
Association: gene-disease associations curated from genetic association studies
Measurement: genetic association by data aggregation from genome-wide association and other genetic association studies

Genes (106):
ATP6V0A4 GSTM1 WFS1 ATP8A1 MGAT4C C4orf50 IPCEF1 BCAS3 LDLR SOD2 CSMD3 HLA-DPB1 WWOX UBE2D3 ABCC8 MYO5B MANBA HP GPX1 TTC12 NAT2 ROR1 ADGRA3 TNF ALK
LMO1 CYP4A11 IL2RA SLC22A1 IAPP CHN2 GSTT1 CNTNAP2 CAT RBMS3 GCK IL6 NOS1AP TTC39A CCL5 CTLA4 SVIL TMED7-TICAM2 DPF3 PTPRD GSPT1 SPOCK1 SETBP1 ESR1 IRF7
ZNF385B RBM47 CSMD1 INS CDH3 RPS6KA2 HLA-DRB1 ASAP1 ADAM10 SLC30A8 SOD1 DCC GSTP1 CLPS TCF7L2 HNF1A SLC47A1 TMEFF2 CD58 PARP15 APOA5 CDHR5 ATF6 OPCML KCNJ11
RAB6B CRP CETP SGCZ LEPR FBXL7 CHST11 PDE4D SAP30L NXPH1 SLC9B1 HMGCR SORBS2 MALRD1 DHRS11 RORA CLPTM1L SRL CFAP54 XIRP1 CISD2 MINDY2 ARMC2 MAFA SLC9A9
TENM4 TTC39B ROBO2 PTPRT CDKAL1 SLC16A9
